# FBXO7

Organism: Homo sapiens
Source: Enrichr library BioPlex 2017
Set type: proteins that physically interact with the named protein or belong to its complex
Resource: http://bioplex.hms.harvard.edu/

Genes (33):
- COPS2 (COP9 signalosome subunit 2)
- SKP1 (S-phase kinase associated protein 1)
- PSMF1 (proteasome inhibitor subunit 1)
- COPS5 (COP9 signalosome subunit 5)
- AARSD1 (alanyl-tRNA synthetase domain containing 1)
- PSME1 (proteasome activator subunit 1)
- CUL1 (cullin 1)
- FBXW2 (F-box and WD repeat domain containing 2)
- COPS7A (COP9 signalosome subunit 7A)
- CCDC102B (coiled-coil domain containing 102B)
- PSMB3 (proteasome 20S subunit beta 3)
- LOXL2 (lysyl oxidase like 2)
- PSMB7 (proteasome 20S subunit beta 7)
- C6orf141 (chromosome 6 open reading frame 141)
- RBFOX2 (RNA binding fox-1 homolog 2)
- PSMB2 (proteasome 20S subunit beta 2)
- TTC38 (tetratricopeptide repeat domain 38)
- COPS6 (COP9 signalosome subunit 6)
- PSMB4 (proteasome 20S subunit beta 4)
- PSME2 (proteasome activator subunit 2)
- COPS4 (COP9 signalosome subunit 4)
- COPS3 (COP9 signalosome subunit 3)
- GPS1 (G protein pathway suppressor 1)
- BCAT1 (branched chain amino acid transaminase 1)
- PSMG2 (proteasome assembly chaperone 2)
- PSMB9 (proteasome 20S subunit beta 9)
- DUSP22 (dual specificity phosphatase 22)
- CELA3A (chymotrypsin like elastase 3A)
- YAF2 (YY1 associated factor 2)
- COPS7B (COP9 signalosome subunit 7B)
- TRAF2 (TNF receptor associated factor 2)
- PSMB1 (proteasome 20S subunit beta 1)
- RNF181 (ring finger protein 181)
